Factor: METTL3 (methyltransferase 3, N6-adenosine-methyltransferase complex catalytic subunit)
Organism: Homo sapiens
Source: GTRD 20.06
Method: at least one ChIP-seq meta-cluster of the factor in the promoter, -1000 to +100 bp from the transcription start site

Bound genes (3211):
TRIO, CRHR1, KLF13, CHD7, APPL2, MISP3, MKRN1, CHID1, MAGI3, VMA21, ENSG00000273249, MAPK8IP1, MECP2, RECQL4, NAXE, AF213884.3, SYT12, NQO2-AS1, YWHAH, SPAG9, RAB32, ENSG00000225850, MALT1, CISD2, STK32C,
PANK3, SOS2, KIF13A, SLC7A2, ARFGEF2, CDK9, EYA4, CAMK2N2, DBNDD1, EPB41L1, ZBTB2, PIGZ, ST3GAL4, CCDC117, FOXK2, TERF2, CPAMD8, PUF60, TM4SF19-AS1, FBXO45, LGALS3, FECH, PTPN18, DCTD, ITGA6,
CFL1, MORN1, ARMC10, GIPC1, BACE1, ENSG00000269961, FIGN, SLC8A2, ENSG00000141858, MTM1, C8orf58, CTDP1, CPM, PATL1-DT, ANKLE2, DHRS12, ST3GAL5, ZC3H7A, MSH3, KCMF1, NHSL1, ENSG00000260018, SLCO3A1, SPEG, NFKBIA,
KHSRP, TBX1, ARRDC3, MAFB, AC079336.1, TYMS, ACVR2B, MEX3B, GNL3, HACD3, C17orf113, SLC12A6, CAPZA2, URB2, LRP12, ENSG00000229582, PRKAR1A, AC010735.2, MIR4767, AC105137.2, MAP3K10, KPNA1, GSPT1, B4GALT1, SLC41A2,
PPARA, CASP3, ENSG00000255568, TYMP, AKAP17A, NHSL3, FBXO10, MAP3K3, UNC5A, NINJ2-AS1, ENSG00000233225, KLHL2, ENSG00000267121, IGDCC3, GIPC3, USP3-AS1, DNAJA4, UBE2E1, MFSD6L, GDI1, ZNF354B, PGK1, GSDME, IFT81, BANF1,
TMEM18, MEF2A, RBFOX2, SF1, NLN, ENSG00000272459, HTRA1, ULK2, HCG18, FMNL3, CITED1, BAHCC1, SLC30A4, ABHD17A, RASAL2, NDST2, TGFBR2, SLC12A7, PLD2, TSPAN9, FERMT2, ENSG00000283590, BBC3, BRD10, KCTD6,
GPR146, SUN1, URGCP, HM13-AS1, ADAMTS10, MCM8-AS1, PHF10, RHEB, TNIP2, STIM1, PGP, ENSG00000254635, AP006621.1, EZH2, PRR35, LOC105373974, LRRC8C, MYO5A, HECTD4, GALNT10, ADGRA2, PJVK, BRI3, PRDM4, TANGO2,
BMPR2, MAP7-AS1, DPY19L3, TECPR2, ARVCF, RILPL1, UBTF, PAXIP1, DOCK11, ZNF445, FBXO6, NSMAF, SLC22A3, AL512598.1, SGK3, ATP13A1, VEZF1, TMEM256, MAPK8, TRPC1, ENSG00000260285, TINCR, GALNT7-DT, FMNL1, GNPDA1,
ENSG00000283332, TTC7A, GRINA, SESTD1, CFAP20, LINC01607, ANKRD12, STUB1, SOS1, NUDT8, NOXO1, RAB4A-AS1, CLMB, PITPNM3, SMIM19, DNAJC6, EDIL3-DT, MET, SETBP1, PFKP, MAPK8IP2, VPS13D, HDGFL3, IRS2, ATP11A,
TCF7, ENSG00000169084, ENSG00000272086, SLC17A7, TANC1, LIN9, ZNF668, PATL1, ENSG00000224277, TPD52, ZNF214, JAK1, ATE1, CPT1A, HDLBP, SCARB2, LOC124903670, RASSF8, BABAM2, TMEM91, AL732314.6, KBTBD11-OT1, APC2, NPAS2, ENSG00000267750,
TMEM131, AC004156.1, DNAAF1, DNER, DOCK1, ENGASE, PRAG1, RIN3, AFAP1L1, PRR5-ARHGAP8, ANKRD31, ENSG00000271888, STX3, RABEP1, CREM, NFE2L1, RBM38, LAMA3, SPHK1, FOXP4-AS1, LRRC3-DT, ENSG00000276141, IGF2BP2, PPP1R14B, SLC6A8,
ARL4C, NSD1, KIRREL1, RELA, DYNLL2, GTF2IRD1, ENSG00000225138, FOXN4, HIPK1-AS1, NME3, HECTD2, MIR449C, PKIG, GNAI2, TBK1, NUMBL, CCND3, TNS3, NPW, MAPK8IP3, FZR1, NCKIPSD, TMEM248, SACK1G, ENTPD5,
MED13L, TULP4, DDR1, PITPNM1, USP13, LUC7L2, MPST, PWWP2B, NGEF, REST, JUP, RAB11FIP4, TSKU, CDK5R2, CRELD2, ZBTB38, SGSM1, AC093503.1, MYB, PDPK1, MIR6090, ENSG00000268643, ENSG00000197536, DIP2C, SMIM10L2B,
RASGEF1C, ENSG00000283635, SMCHD1, FAM234A, CARM1, FANCA, AC126763.1, RNF126, TDRD7, ZNF365, BCAS4, PDE4A, KDSR, ENSG00000233871, ZFYVE28, KLHL42, SMG1P3, PPM1H, INPP1, RASA2, KLF11, CEBPA-DT, AC087289.2, SEMA3F, RNF157,
LEMD2, RAB33B-AS1, SLC25A22, TMEM70, BMP1, MEMO1, H2AZ2-DT, SH3GLB2, PTGES3L, ENSG00000271576, SP1, NR3C1, KMT5B, INPP5A, EGR1, Metazoa_SRP, HSP90AA1, COQ8B, KLHL17, MTERF3, SEPTIN9, PPP2R5C, PDZD2, SPIDR, RYR3,
CSGALNACT2, SEMA4D, ENSG00000264538, PGBD5, SLC66A3, LOC375196, LMO4, CAPN15, IQANK1, SEMA4C, RDH10, FNDC3A, MYO1B, CREBBP, C8G, AC078846.1, ZCCHC24, PPP1R26, ENSG00000237436, ATP5F1D, KHK, TTC28, FHL3, ENSG00000216676, PARP6,
CCDC92, TRIM3, ENSG00000229931, RIPOR1, ENSG00000225264, CELSR1, USP42, TCF3, ZGPAT, SURF1, CTSD, RASA4, MAPK4, ARL5A, IRAK1, RHCE, FOXN3, HMGA1, FSCN1, AAK1, HNRNPC, HGSNAT, LOC101929270, YWHAQ, IRF2BP2,
USP2, SYNPO, ENSG00000225675, UBE2L5, AC137590.2, NUTF2, PHLDA2, BRD7, TEX38, KSR2, RCOR2, SDAD1P1, SLC7A5, TMPPE, HNRNPAB, PTPRK, ENSG00000258186, PPL, SREBF1, PNCK, AL591845.1, STK10, ITPRIPL2, BSN-DT, CFAP92,
FAM114A1, BCL2, HRAS, FABP5P3, SURF4, RUFY1, KIAA1549, RAB11B-AS1, AL161729.1, NEO1, UBE2D2, MAPKAPK5, TMEM266, RTN4R, TRAF3, KMT2D, SLC39A13, ENSG00000235010, PLK3, PPM1N, ZBTB42, THOC7, GPS2, CA7, RABL6,
IL17D, MNT, GRAMD1A, STX1A, PUSL1, JAKMIP1, FMR1-AS1, PTPRU, BNIP3, B4GAT1-DT, METAP1, KLLN, ASAP2, MAP7D1, AHDC1, AGPAT2, GRSF1, NKD1, DENND5B-AS1, LAMA1, LZTS3, TENT4A, COMMD3, ZFX-AS1, SPEN,
NAV2, TBC1D1, PCBP4, JADE2, SAP130, NFE2L3, ADAM15, FBXO11, ENSG00000259115, NSD2, ITM2C, NAB2, CABIN1, PPIL6, CKB, PITPNM2, BMAL2, ARSG, CRYL1, KHDC1-AS1, CBL, ENSG00000267475, MBD6, ATP11B, GAS1,
DNLZ, ILKAP, SSBP3, PLPP2, ZNF511-PRAP1, AP001437.1, MARK4, PTPRB, NANOS1, TGFBR1, SELENOOLP, PC, STXBP5, ENSG00000197943, SNED1, IPO5, ADCY9, PKP2, ENSG00000197912, XK, RBBP7, DIRAS1, CCDC88C-DT, LOC124904642, HSF1,
ENSG00000267778, DNAJB6, ENSG00000283143, ZBTB39, PARP10, HSF2BP, NDEL1, PPP3R1, CUX1, ANKRD54, PLK5, FMR1, NADK2, SDC1, FFAR4, INHBB, UFSP1, TMEM145, LOC124904544, FBLN1, MOSMO, MAPK6, SLC39A14, COMMD7, ENSG00000244513,
ENSG00000234509, DYNLL1, STX2, LOC100130587, FOXRED2, SELENON, PIAS4, TRABD-AS1, LRP3, CNN3, MSH6, PPP1R12C, ZNF333, PTDSS2, ZBED1, SIAH1, NAA60, LOC105377155, EXD3, REL-DT, MAPK3, RPL23AP5, ENSG00000267629, BMP2, LCOR,
MTMR4, TRIM28, SMIM7, AGFG1, PRMT1, BMPR1A, C1QL3, DIDO1, NAPEPLD, EGLN2, RAP1GAP, ENTR1, ZNF860, CHRNA7, SCRT1, MKRN2, AANAT, PAM16, IDH3A, HOXD13, LNCOC1, AL392046.1, GNB1, MYO9B, TOP1MT,
SLC12A2, SMAD7, LOC124900217, PDSS1, CHST12, PDP1, MIR4479, PIGX, ENSG00000255872, CASZ1, KAT2B, AP000781.1, EPC1-AS1, PRKCQ-AS1, PTPRA, SNX30-DT, TENT4B, MGAT4A, FAM120AOS, AC064836.3, ABHD12, BRF1, SMIM13, FYTTD1, IKZF2,
ATIC, SNX18, QDPR, NT5M, CBX7, N4BP3, SOX13, AXIN1, THAP1, RAB12, SMPD4BP, CTSZ, ATP6V0C, ZNF362, ENSG00000263627, CISD3, DIS3L, H2AZ2, KMT2C, HOXA4, WWP2, NCS1, RC3H1-DT, UNC13A, CERK,
TRIM7, PAQR8, NETO2, EIF5A, POLE, COQ10A, TMEM38A, ENSG00000255136, TBC1D8, FAM107B, RHPN1-AS1, RAB5B, TTYH3, ENSG00000266929, Y_RNA, MYO18A, ZNF503-AS2, DIO3, PIM3, GNAO1, TMEM37, MAFK, LOC101927993, PCBD1, RASGRP2,
TRIM65, PIK3R2, KAT6A, UBP1, SMAD4, TIPE1, RGS19, TMEM62, SLC45A4, CBX3, SENP6, ENSG00000280717, MAP4K2, MIB2, ARSA, RALGAPA2, TCEA2, MARCHF8, RNF182, LYPD6, ATL2, ANKS1B, STXBP1, BICRA-AS2, STK17B,
XPO4, SHB, MIB1, REL, CASKIN2, NLGN2, PFKFB3-AS1, SGO2, ENSG00000245694, TMEM184B, GSR, KANSL1, NFKB1, B4GAT1, JAG2, ARB2A, KCTD20, SEPTIN1, DONSON, SLC43A2, RAB6A, ENSG00000239985, LINC01750, AC005786.2, ITPR3,
MIDEAS, NIPSNAP2, DENND1B, ZNF768, HBEGF, GALNT11, PYGO1, OSBPL1A, ELFN2, REPS2, PVT1, GGPS1, AFDN, GJC1, SCML2, PPP3CB-AS1, POMGNT1, PACS2, SYNGR2, AC090115.1, SFXN4, C19orf12, PTBP3, DAPK3, OLFM2,
MADD, ATXN7L1, PRKCE, TP53, KIAA1671, KRTAP5-AS1, TRABD2B, IBA57-DT, DMGDH, RAB2A, OLFM1, ZSWIM7, PXT1, TRAF4, GLI4, CTBP1-DT, MED25, PPP4R3A, FOXC2, CORO2A, UBE2D3, ROGDI, ZIC2, NFYB, SVIL,
SYNGR3, HGH1, MIR193BHG, DNAI1, GALNT2, RMND5B, ANKRD9, ZBTB37, REV1, CPLX3, CELF4, TNK2, C1QL1, BCL9, HEG1, RPL7, ST6GALNAC4, EPAS1, ENSG00000228265, PRSS23, MYO10, FHIP2A, PLSCR3, PTGES3L-AARSD1, IFNAR2,
AL161772.1, DEK, RBM26, MTHFD1L, BCAP29, SMG6, CCT6P3, HS6ST1, PLXNA3, FENDRR, DUSP15, SLC25A15, ENSG00000258285, ENSG00000231881, SPPL3, CYB561, ELOB, CDC37, LDLRAD3, RNF215, KCND3, IQCH-AS1, FGFRL1, DPF1, TXN,
ZNRF1, MOAP1, SFMBT1, SLC12A2-DT, FAM199X, IQCE, CHD6, RNF217, FLII, KHDRBS3, NAGLU, UBE2E2, ENSG00000230084, PER2, FUZ, SNX10, SNX25, EIF4H, HIVEP3, PARP16, MDGA1, PPP1R9A, TIRAP, MAP4K3, CCNI,
RAB22A, TAF5L, KIF1C, TMEM18-DT, LPIN1, PLEKHG4, FKBP8, PRKCZ-DT, SRD5A1, LOC115308161, PCDH1, ENSG00000258655, MXI1, ADCY6, RALB, RNF166, PDXP-DT, ARAP2, TYRO3, ENSG00000226864, PCBP1, AC026691.1, AC092807.3, PPP1R35-AS1, EXTL3,
UNKL, AC007834.1, PPP3CA-DT, GREB1L, PRNP, WIPI2, TMEM178B, FLOT2, CDH24, MHENCR, P4HB, FLJ13224, ABHD15, SH3PXD2B, EDF1, MAP2K2, TBCD, SPSB3, SOX18, SHROOM3, ENSG00000280186, B3GNT2, MIR378D2HG, SECISBP2, AC139149.1,
ZFR, DYRK2, TRAF7, ACSF3, SHARPIN, SCAP, PRPSAP1, CHKB, ENSG00000225806, AL157904.1, BMI1, ADCK2, TP53I11, NTAN1, IMPDH1, USP7, WWC3, FOXC1, SELENOO, SYBU, SBF1, FXN, AL136301.1, APTX, DNM2,
TRAP1, ATP13A3, CDK14, RFFL, UBE2E2-DT, NEMP2, SET, NINJ1, THUMPD3-AS1, ESYT2, LRP5, ENSG00000244036, SELENOS, SRRM2, LOC124906712, CAMK1D, R3HDM2-DT, SIK3, STK17A, PRKAR2A-AS1, RTN2, FOXJ2, MRPL11, SLC1A4, FBH1,
CORO1A, PIWIL4-AS1, KAT6B, HDHD5, GMFB, MGLL, NUDT19, PMEL, RAB3IP, MAP1S, RRP1B, AL513320.1, ENSG00000260493, LRRN2, WDR81, ENSG00000258881, LIMD1, AC110285.5, GNAS, DUSP16, ITPK1, STAP2, ENSG00000258748, THRA, B4GALNT3,
TCP11L2, RNF135, TOB1-AS1, FBXO42, ENSG00000260742, ABCA17P, PRKD3-DT, TMEM132B, PANX2, TNRC6B, WASL-DT, ZMIZ1, ZFAND6, SLC37A1, LITAF, TACC1, CENPB, IFT54, ASXL1, TOP6BL, ENSG00000203706, MIR17HG, TRIP10, TRAK1, AC083880.1,
FAM193B, DENND2B, PKD1P6, ZNF398, HMGN1, JAG1, WDR53, SCAF4, SLC25A24, AC083843.2, MLLT10, LINC02028, SUSD1, ACER3, IL4R, C15orf61, FBXO33, BRWD1, GXYLT2, ANKRD10, SLC16A5, SLC66A1, XPOT, MAP4K5, MAF1,
PTOV1-AS1, AC009403.2, ARRDC1-AS1, KIF26A, TRIB1, MAPKAPK2, RPS19, MYLK, SVBP, FNTA, SSR4P1, NAIF1, N4BP2, SERTAD2, PPP6R2, NACC2, XPO7, MAPK6-DT, ARHGDIA, PTBP1, TMEM44, ENSG00000206417, YPEL5, VGLL4, CREG2,
ENSG00000259685, SLTM, LMF2, CDC34, TMEM250, NIBAN2, ERCC1, MAST3, RPS4XP16, SNN, DYNLL2-DT, FAM241B, CABLES1, LRP4-AS1, PARP1, LOC100506235, PPP1R14B-AS1, TM7SF3, ATP1B3, FAM81A, LAMP1, MMD, TLCD4-RWDD3, AC040914.1, JOSD1,
COG1, AKAP8L, PI4KA, KNDC1, RAB11FIP1, MROH6, RRAGC-DT, SP2, ADO, ENSG00000240429, CLPTM1L, ZSWIM5, SEPHS1, FOXJ3, COPRS, GRID1, ENSG00000243766, PCBP2, UTP4, E2F5, ASPNAT, TFAP4, EBF4, RSRC1, THSD4,
SPTBN1, CDH23, ENSG00000260714, CDC42EP1, DENND5B, SLC25A42, SBK1, FZD6, DEAF1, ENSG00000223725, PGAM5, EPB41L4B, TNFAIP2, TSSK3, FAM174C, ZNF652-AS1, SSTR5-AS1, UHRF2, INSR, PLEKHG4B, PLXNA2, ZCCHC14, GORASP1, ENSG00000256500, BAD,
PRXL2C, TLK2, AC009570.1, AC004803.1, CBFB, ITPRID2, SAMD4B, GPR156, TRIM39, GNB1-DT, LOC105369147, FBXO34, EML4, TBC1D10A, SEPTIN8, DMTN, CHTF8, PCNA, ENSG00000204060, TTC3, ZXDC, PLEKHA7, GGACT, TLE2, RFX1,
TGIF2, IL11, RHOBTB2, CD83, PSKH1, MYO6, JARID2, CAPN1-AS1, TAPT1, TSEN54, ENOPH1, SERPINE2, ZFPM1, UXS1, FIBCD1, ENSG00000203709, VCP, DOCK10, ADAM10, TP53I13, ADGRL1, NEBL, ASB1, PSIP1, DICER1-AS1,
MSL1, AK7, DAPK2, NENF, ZDHHC18, CBX2, KANSL1L, ENTPD2, AC084018.2, AADAT, CCNY, PRELID1, R3HDM4, UBE2Q1, DHFR, TM6SF2, ACTR3B, SNTB2, RASSF3, LOC101927702, EBPL, LTBP2, PHF13, JADE1, CNOT12,
RNF2, ZMYND15, ETNK2, NACC1, MIXL1, ZNF354A, FYN, DLG5, ERGIC1, WNK1, PTGES2, RRP1, EIF4G1, GFPT1, KLHL21, TMEM64, VPS26A, STK3, ENSG00000255139, NCAPH2, AHSA2P, ERMAP, TRAM2-AS1, VEGFB, CAPZB,
AC068580.1, SAP30-DT, GATAD2A, KRT10-AS1, ENSG00000229947, ATG4B, KLC3, STKLD1, SLC2A4RG, CNNM4, HEY2-AS1, ENSG00000267905, IL15RA, PTAR1, ZBTB25, FOXP1, ST6GALNAC6, ARIH2, DUSP10, ENSG00000267282, LIMS2, ZBTB14, ITGA9-AS1, CREG1, KLF16,
VLDLR, RAP1B, SLC25A25, RAP2A, SORL1, EML3, CCDC12, C10orf95-AS1, DNMT3B, SLC16A6, PODXL, ATXN2, SINHCAF, NUDT18, RNF208, ZNF839, SRRM2-AS1, WTIP, CAMSAP1, PGAP6, ENSG00000272081, OTUD5, CUEDC1, SLC4A2, RASSF8-AS1,
AC233992.3, BMAL1, AKAP11, TLE5, CD47, HEXD, RFTN1, HMCES, PLD6, EGFR, CARD19, MARCHF2, CORO1C, TGM2, LOC124904890, ENSG00000215878, SP3, NR1D2, CANT1, KCTD2, KHDRBS1, DNASE1, SLC35F3, SCMH1-DT, METTL21A,
PRDM10-DT, KLHL36, SLC33A2, DSP, NPAS3, LINC02777, PLCD3, MIR3188, RAP1GDS1, ENSG00000239911, L3MBTL3, CSK, MYH9-DT, STK25, ECPAS, HIPK3, EEIG1, RBM26-AS1, MYO1C, ENSG00000231441, APH1B, REV3L, DGKH, FBXL13, CDS2,
OTUD7A, JPH3, CMTM4, ORAI1, RAB11FIP2, SRR, OSTM1, C1QBP, GLTP, TGFB1, ENSG00000232504, JMJD8, HIVEP2, TUBGCP2, SLC25A28, ENSG00000120709, C2orf72, PTDSS1, PMEPA1, ISM1, DPYD, HEY2, NTN1, ZNF641, DALRD3,
AC027449.1, ENSG00000283224, FZD4-DT, PWWP3A, CD151, ZKSCAN2-DT, TMEM170B, AC015813.4, EEF1A2, UBE2Z, EEIG2, ZDHHC8, RPS6KA3, SNAP29, NKILA, BICRA, GMDS-DT, PPHLN1, ENSG00000247317, AGPAT5, ACVR2A, SRRM1, RILP, GMEB2, NR4A1,
PAIP1, MAP3K9-DT, ABRAXAS1, RHOT1, PPM1A, AC027682.6, F3, LETM1, ZFYVE21, LINC01089, PIM1, CHST1, SRM, CDON, TCTA, RAPGEF2, ENSG00000272172, WIPF1, ZNF800, CHD4, AL023806.1, LLGL1, HIBCH, DOCK5, MCUB,
AOPEP, CTNNA1-AS1, FAM47E, FOXF2, DLGAP4, NUBP2, BCRP8, MAL2, POLRMT, FARP1, WDR82, FNIP2, AC008735.2, DFFB, LHX3, DMWD, PTOV1, VPS37D, FASN, LARP4B, ITGB2, BTBD3, PER3, CDC25A, PDCD2,
FNDC3B, EPB41L2, SH2B3, ANKRD40, TRMT9B, GFER, MAP1LC3B, AC003101.2, MIR4664, LARP6, STT3B, MACO1, DDI2, PXMP2, ZBTB1, NMT2, ARHGAP29, MED16, AC092119.3, BOP1, DEF8, ASF1A, NECAB3, TLCD3A, CCDC88C,
PKD1-AS1, HGS, FGFR3, CT62, ERBIN, ENSG00000240063, ATAD3A, ENSG00000269303, ENSG00000274874, PABPN1, CD24, RALBP1, STOX1, CACNB3, PDZD4, TTC39C, AC120498.9, KCNQ1-AS1, KREMEN1, GPR108, SERINC5, IRS1, CHIC2, TMEM120B, HTATSF1,
ARHGEF1, EPS15, TSC22D1, MGAT5, NTNG2, LZTS1, ARFRP1, AP001178.1, TMEM151A, ZKSCAN2, ATXN10, MVB12B, TNFRSF11A, ADCY6-DT, NFIX, BRD3, AKR7A2, MAPT, UBE2J2, SUFU, RBM33-DT, PABPC4, VWA5B2, REEP5, DLG1,
POLR2H, OGFR, IL17RB, TFEB, ATL1, CDC42SE2, ABR, MIR132, BRI3BP, TPM4, AMIGO1, ENSG00000260565, ERLEC1, AC112236.2, SOD2, VANGL1, RNPEPL1, SEZ6, AL137009.1, ACTB, WDSUB1, SAMD4A, SULT4A1, ENSG00000269139, SPG21,
SETD1B, PAOX, RP9, ENSG00000115239, AGAP3, ENSG00000178882, MIR4734, DIO3OS, NIPAL2, CAMKK2, CCDC78, SPRING1, VLDLR-AS1, LRRFIP1, HNRNPA0, RIMS3, DENND5A, KCNH6, ZNF358, ARHGAP5, PIWIL4, MAFF, MSL2, CAV2-DT, WNT2,
COTL1, LIFR-AS1, HDAC11-AS1, ANXA4, RBM24, ENSG00000249650, DOT1L, CAPN12, FBRSL1, NFIB, LTBP4, RNFT2, MSANTD3, DDAH1, ZFP36L2, BPTF, AL359710.1, MZT2A, CIC, RDX, ENSG00000271335, PRKACB, PPP3CA, HTR7P1, ZNF341-AS1,
ACTR10, MYZAP, ZBED4, SNHG10, KRT8P12, SMPD2, GZF1, RNF213, TBKBP1, PLEKHG5, CLN8, PREX1, KLF2, CDC20B, ZNF697, AP000640.1, GGA2, RBM33, PTMA, CDR2-DT, SMAD5, RHOQ, NCOA1, REPS1, ISOC1,
DLGAP4-AS1, HCN2, CLSTN1, KHDC1, ARHGAP44, UBALD1, SMAD3, VAPA, ALG12, BBOF1, TRAF2, SCRIB, STAG1-DT, TTL, ENSG00000276609, ENSG00000253669, GINS2, ZFAND2B, DOK4, WIZ, PRKAR1B, CASP9, ANKRD11, CACNA2D1, ERN1,
HMG20A, PITPNC1, TBC1D24, INCA1, DTNB, NFIA, UBE2S, EIF4ENIF1, AC138207.4, ULK3, TBC1D20, NUDT14, C2CD2, ENSG00000259577, KCNB1, TLN1, CAB39, SSH1, ENSG00000272562, GPLD1, GSN, SDK1, TUBB4B, FBXL19, CREB5,
HNRNPDL, ITFG2-AS1, ENSG00000158747, ADSS1, ENSG00000256632, MIR4999, TSPAN33, MSANTD2-AS1, PSTK, TSKU-AS1, COMMD3-BMI1, WDR43, P4HTM, MARCHF9, YBX1, RRAD, MED15, HAGHL, SIX5, UAP1L1, ABCA3, ZBTB7A, DENND3, LRRC20, GOLGA7B,
CASTOR3P, MIA3, ENSG00000233246, HS1BP3, TESK1, MIR638, CMIP, ZFTRAF1, PHF12, PAXIP1-DT, ITPKB, ING5, IRF1, ZNF385A, RNF11, B4GALT5, BRCC3, BLOC1S3, DUSP3, SBNO2, CD9, SKIL, SNX2, PBX2, AC005779.2,
PPM1J, AC104564.4, RETREG2, UBE2E3, ARK2C, CTBP1, INTS6, ZNF511, ENOSF1, PRDM2, ZDHHC20, XXYLT1, FBXL19-AS1, DPH6-DT, BAG1, ENSG00000213888, SLC22A5, RCN2, LRRC8C-DT, TRAPPC3, DVL3, HEY1, RERE, ENSG00000238058, QKI,
PGF, RHPN1, SLC9A5, RAB40C, CMPK1, GTPBP6, CDR2, RNPEP, BSN, THAP4, ENSG00000271949, DBN1, ANKRD52, ETV2, LOC105371083, BCL7A, TMTC1, MARCHF10, TMEM259, PSCA, FN3K, HPRT1, SEMA7A, PRTFDC1, STRN4,
PDE3B, NIT2, ERC1, OARD1, TTPA, SCRN1, LYRM9, BAZ1A, ACD, CTDSP1, CHMP6, CYRIA, EDIL3, ADGRE3, FPGS, LINC01124, EFHC1, ATXN7, ZMYM2, SYNJ2, HDAC7, ARID3B, GNAO1-DT, VPS36, CHRAC1,
RAB11FIP3, ACVR1, CELSR2, FBXO34-AS1, ANKRD13B, CHST13, B4GALT7, GMFG, ELF4, SNX30, CCDC85C, SAMD11, C17orf58, PLCL2, OGFOD3, SPTBN4, ATP8A1, ENSG00000271200, NDUFAF3, EFNB2, GNG4, CABLES2, OSTF1, UST, EIF1AD,
RUNX3, TMCO4, PURB, PSMG3-AS1, UBE3A, TEAD3, PLEKHA2, CSGALNACT2-DT, SLC2A8, ZBTB46, TCFL5, DLG1-AS1, LINC03100, IBA57, ENSG00000234336, ALDH1A3, TAB2, PAWR, NEMP2-DT, TP53INP2, STIP1, BCAR1, CTSF, UPP2, MNX1,
SH3GL1, WNT4, OTULIN-DT, ENSG00000260281, BEND6, FAHD1, GRTP1, SMYD4, ABLIM2, PRDM15, ENPP1, STIM2, MAP4K3-DT, FOXO1, ENSG00000276919, DNAJB14, EPCIP-AS1, RNU6-2, CAPRIN1, ENSG00000226200, AKR1E2, EOGT, CRTC1, LIFR, AC067750.1,
KLHL32, ZBTB21, ARHGEF28, ZNF746, MED9, SLC35E1, HSD11B2, FAM171A2, GAS5, TGFBR3L, JMY, RAB3IL1, ENSG00000237753, NFRKB, CCNYL1, PTCH1, SELENOF, BMP4, RGS12, C11orf91, MAP3K9, ENSG00000272916, RHBDL1, AC092720.1, IGF1R,
SERPINB6, TRIM47, ADA, PEDS1-UBE2V1, PACSIN3, ANKRD13A, GLCCI1, HLF, PIK3CA-DT, GPR3, ARNT, SSU72-AS1, UBE2F, LINC02709, FKRP, RALGDS, NCK2, DYRK1A, RNF220, CHML, DYNC1LI2-DT, AGAP1, PTPRE, TMEM47, CATSPER2P1,
NEK7, TTC9-DT, ATMIN, TNS2-AS1, CTPS1, DRAP1, CHMP4B, ARF1, UVSSA, AP001453.1, NPY2R, UCP2, TATDN2, ATPAF1, LIN7B, MEX3D, ZC3H12A, PIP5K1C, JAZF1, CNPPD1, NPEPPS, ENSG00000236153, AC015726.2, MCM9, SLK,
PXDN, ANKEF1, ARHGAP42, FOXP4, PDGFA, PRDM5, ENSG00000261202, AP000936.1, ZBTB4, ENSG00000225039, AC023790.2, ENSG00000270604, NRARP, EPN1, MAP2K4, SLC7A6, ST3GAL2, RGMA, NDUFV2-AS1, XYLT2, BHLHA15, VPS9D1, BEAN1, KDM7A, RASA3,
CCM2L, TTC21A, PAFAH1B1, TXNDC11, AC135048.3, GPT2, KLF2-DT, ETV6, MICAL2, EI24, ARID1B, PHF2, LOC124903398, ENSG00000186184, AMFR, ENSG00000215440, STIMATE-MUSTN1, PDZD8, HNRNPA2B1, LOC101929536, HDHD5-AS1, STK40, SIRT3, NCLN, SH3BP2,
HES6, AC017083.1, DNM1, SH3BP1, RHBDF1, AC010997.3, CBX3P2, PTPN12, ZMYND11, APLP1, REXO1, LOC105274304, GSK3B-DT, AXIN2, PNKD, NR2F6, PGGHG, TOB1, ENSG00000229715, RCAN1, ACACA, EPS8L2, EVA1C, AL121906.1, TNFAIP3,
MXRA7, TST, UBL4A, RYR3-DT, ENSG00000282840, RALY, PXYLP1, SRCIN1, PLOD2, CSRNP1, GLI3, CTSB, LAMTOR3, KIF1B, HK2, TSPAN10, MIR219B, RNF24, TMEM117, DVL1, BICDL1, LHFPL2, PLEKHG1, TXNDC5, PPP5D1P,
FGF22, CBARP, CDYL2, MTMR10, FST, OPLAH, SYNE2, ADAMTSL5, TBC1D9B, BCL2L11, CKAP4, SLX4, GOLGA3, PBX3, PTPRN2, TAPT1-AS1, YEATS2, SPOPL, SRPK2, HES2, FCHSD2, ARF5, ACVR1B, NT5DC3, ENSG00000243479,
AL049796.1, MIER3, AKAP7, PACS1, BMP2K, KTN1-AS1, TADA2A, CRLS1, BCAR3, INSIG1, KBTBD2, TPST2, MXD4, MICAL3, PPP1R3G, ENSG00000262481, NPLOC4, ENSG00000250644, AC134682.1, BCR, KIF2A, WASL, HDAC11, ENSG00000231920, LIG3,
SMIM2-AS1, PDE9A, MEIS3, ENSG00000264920, ZNF532, RAB24, PRKAR2A, BPNT2, NOM1, SLC10A3, ZNF217, USP49, GLB1L2, ENSG00000261595, F2R, KCNIP3, SACS, FZD3, ARHGAP29-AS1, ENSG00000272410, IRX5, AC104564.3, MRTFB, FAM53B, TIGD5,
COBLL1, ENSG00000249898, ROM1, LMNTD2, TMEM187, GTF2IRD2B, KHNYN, TBC1D2B, MIF4GD-DT, SCMH1, AGO2, AL691432.2, MPRIP, OBSL1, SLC12A4, MAST2, B3GALNT2, MTA1-DT, FADS3, AC073314.1, VKORC1L1, QSOX1, ARHGAP23, BAMBI, PI4K2B,
VARS1, PPP4R4, SCAF8, ST7-OT4, SSU72, LOC107984948, ENSG00000280426, DPYSL4, GSEC, MELTF-AS1, USP31, EPM2A, KDM7A-DT, LY6E, EML5, ZNF513, APOLD1, EP300, CAMK2N1, KCNT1, FIZ1, CENPV, PTP4A2, CINP, AFG3L2,
DIS3L-AS1, LAMC3, LRRC37B, SETD2, RASSF3-AS1, DYNC1LI2, SOCS7, ZNF623, ACAP3, CCDC85A, CLUH, ZNF316, YPEL1, TEX264, CBX6, AP5B1, AL109976.1, MFSD11, HLCS, ENSG00000253395, DOCK6, PLCG1, PTPRJ, FAM193A, RBM17,
ADM2, GDF11, GKAP1, LPCAT1, ARHGAP33, LRFN3, C1orf159, FAM50A, TSPAN14, HIPK1, SUB1, GNPTAB, DGKZ, CARD10, TMC7, MEAF6, NIN, PIK3R1, CDC25B, AC010761.2, CHST15, ANKMY1, TERT, ENSG00000156273, OPRL1,
TTC7B, ENSG00000220804, MCU, APLP2, PTK2, KLF10, ENSG00000231856, FBXO2, CASKIN1, PRKCZ, EPHA10, C1GALT1, LOC100505942, INHA, ZNRF2, TPMT, ENSG00000249599, UBE2F-SCLY, OAF, FBXO31, SIN3B, TSR3, ENSG00000235151, HYI-AS1, KIF21B,
SCARA3, ELAVL1, COQ2, UBE2H, ANTKMT, SMARCD2, ZNF76, BICRAL, RNF38, DICER1, NDOR1, TESMIN, ARHGAP27, SBF2-AS1, PLA2G12A, LINC01144, INSIG1-DT, FAM111B, SDE2, HDAC5, DIP2A, RASAL2-AS1, TMBIM6, ENSG00000270419, PIGP,
DAG1, PGPEP1, SDF4, LOC124903750, ARFGEF1-DT, PTTG1IP, PRKAA1, CFAP97, IRX3, ARID3A, ENSG00000159216, DUS1L, KDM2B, PIPOX, SH3BP5, RUFY2, HCFC1, C11orf68, KLF3, ZNF48, MIR3181, ITSN2, FOXN3-AS1, PPP2R3B, TIGD3,
RCE1, EPIST, LHX4, MEGF6, FAM117B, AL160313.1, MIR3936HG, DSG2, SGMS1, GBA2, GNAI1, PRDM11, KDM4B, KLHL5, SMAD2, ENSG00000234350, ASAP3, CHKB-CPT1B, INF2, JPH1, RBCK1, ENSG00000235501, GCLC, STIM2-AS1, ENSG00000227398,
ENSG00000269038, TMEM219, CBLN3, MTCH1, DUSP8, PSMG3, CTC1, BAIAP2, GFOD1, GNPTG, TACC3, STARD10, EP400P1, PGD, DDX51, FZD4, AC021549.1, ABCA2, IDH2, EXTL3-AS1, PDHB, CSNK1E, SLC9A3-OT1, LMO7-AS1, ONECUT2,
TRMT2A, VEGFA, ECI2-DT, ARRB1, BSG, ZEB2, RER1, MAD2L2, SGPP1, CTDP1-DT, RNU6-1, ENSG00000268173, RANBP1, NFIL3, RGP1, ARHGEF3, ATP2A3, ITPR2, RF02164, AL031848.2, FAT1, CDK6, FOXD1, METRNL, TET2,
PDIA3, TMEM134, CRACD, MAHAC, METTL3, CCNF, ENSG00000226386, MLYCD, PHRF1, SOCS1, SYNM, DPY19L3-DT, MBTD1, C2CD4C, CDC42BPB, CHAF1A, BCL7C, MATN3, NCKAP1, HNRNPL, ATP6V0A2, TSNARE1, AC005696.1, TJP2, OSGIN2,
CPNE7, ENSG00000230122, LITATS1, SEMA3C, LAMA5, CRLF3, DUSP28, SETD5, MGRN1, RSAD1, ANKRD33B, SLC25A23, PBRM1, CLN8-AS1, AC016773.1, ENSG00000233058, MYBL2, R3HDM2, OTUD1, PYGB, RPA1, DEGS1, FAM78B, PDS5A, SRSF2,
ODC1, TMEM164, RYK, PLBD2, ATP5PD, SV2B, REPIN1, GRAMD2A, TTLL9, ZNF618, ENSG00000280916, SNORD60, NELFB, AC110285.6, AC005288.1, NADK, HDGF, MTSS2, PEDS1, PSEN2, ERG, NFATC3, ACTG1, NAA38, WAC,
ZNF592, SANBR, SEC61A1, RBMS1, ENSG00000274922, MAP4K4, SFXN1, SZRD1, RFX2, INTS6-AS1, FLNB, CDC14B, TLCD5, RGS11, MIER2, SNORC, GAREM1, PRKCD, SCAMP5, SPTAN1, RHOC, KLF4, ZFAND4, ENSG00000275646, PSMG2,
BLMH, USP28, ZNF704, SMAGP, GNG7, BMPR1B, ENSG00000259347, LASP1, KIF17, ENSG00000253320, SS18L1, GATD1, ENSG00000231294, AKAP1, FBXL6, KANSL3, MPND, KCTD18, ZNF652, PRKAG2, AP2A2, CCDC71, ASS1, LARP1, FOXF1,
NPEPPSP1, OSBPL6, UBE2O, OLFML2A, LARGE1, MARK1, SLC24A4, DPH6, DAGLA, VSIG10L, ENSG00000225511, PTGES2-DT, TMCO1, PARD6A, ATF1, PRSS27, GLRX5, SPIRE2, NSFL1C, GLB1, UGCG, STX6, RCC1, KLF15, ITPKA,
MAPK1, GNA11, DNAJC5, ATXN7L3, DISP2, PFN1, MGAT5B, ZNF598, SMCO4, HAUS8, RAPGEF1, AC104123.1, CDHR3, PPP1R35, GPR161, TMEM131L, KIFC3, NME4, FAM217B, TBC1D8-AS1, AC022098.4, PHYKPL, PSMA7, LRRC75A, DNAJB1,
ENSG00000251396, SP5, NEK10, OTUD4, PKD2, ESPN, HECW2, DUSP7, PELI3, SYDE2, SLBP, TESC, BANP, RNF103, FBRS, HSDL1, AC027031.2, LIMD2, BCAM, GSK3A, SGTB, ZNF12, C4orf36, PTEN, BMP2K-DT,
POLG-DT, SURF2, ZNF276, IGFBP3, AL442128.2, H3-3A, TMEM123, FAM131C, AKAP1-DT, DENND4C, CPLX1, SLC16A3, PTPN14, MAFA, CLIP2, CLTB, MIR1225, EVI5L, USP6NL, CAMSAP2, RAB43, ATP8B2, PKD1, DHX33, PAQR4,
RTN4RL2, TMEM121, AEBP2, MACROD1, SMIM1, SRSF9, ZNF664, THEM6, EPHX1, LAPTM4B, MSL3, CIZ1, CDK2AP1, MATN1-AS1, FKBP4, FOXO3, RAB11B, ZBTB12, TMEM80, DDHD2, MIR6853, RALGPS1, ATG16L2, CEP19, DUSP2,
DIPK1A, ADNP2, LRRC37A3, TRMT61A, C1orf122, PLCB3, DPY19L1, WRNIP1, CTU2, UBE2D4, PHF24, CDHR2, BAG3, CFAP99, HEBP1, ENSG00000259424, LRBA, ERICH3, IFNGR2, ENSG00000277142, HP1BP3, DOCK7-DT, GRB14, ENSG00000224418, GPR137,
PANK4, USP18, GLS, CCN1, GNAQ, CD81, MEG3, CCM2, RANBP9, HAGH, AC093677.2, PLXND1, LNX2, ETS1, RHOF, ELOVL1, SLC20A1, COA8, L1CAM, EZR, SNHG19, B3GALT4, NREP, SARAF, LRRC3,
GAA, AC021016.3, LINC01547, PDIK1L, CREB3, CBFA2T2, ALYREF, MBNL3, MTA3, LRP4, MIR574, CRAMP1, ITGB4, EPHB4, FBXO44, HECA, YAF2, GSK3B, C12orf75, ID2-AS1, CD99P1, ZNF480, SLC35B2, PDXP, SLC20A2,
AC011445.2, CDYL-AS1, JUND, MCF2L, LIMK1, NMRK1, NELFA, NOL4L, KRT10, H1-0, AC010654.1, SLC27A4, EFHD1, GRK6, EP300-AS1, TRAPPC10, TBL1X, SMARCD3, CARS2, ZFX, LRRC14, FAM131B-AS2, ENSG00000257327, CAMTA1, GCOM1,
LIMCH1, BICC1, SGCB, CRTC3, PCNX2, CALM1, FHIP2B, ENSG00000273154, UBE2Q2, AFF1, BBX, ARHGEF33, ENSG00000281010, BAIAP3, UNC93B1, ARPC5L, ADRA2C, FOXK1, INTS1, AP006287.2, DYNC1H1, AC002456.1, MIR219A2HG, LSM14A, ADGRA3,
ENSG00000266202, LOC124909376, CASC2, PKM, JPT1, KTN1, GLI2, PARP12, ENSG00000277524, AC024267.6, CDYL, PPP1R3F, AL450344.3, NEURL1, TRPM7, TLCD4, ENSG00000260213, NEURL1B, PHF20L1, TSC22D1-AS1, CENPBD1P, PARP8, ENSG00000273596, ZNF70, PRKCQ,
HRH3, RPS6KA4, DOCK7, PCBP3, FGF11, OPN3, PRKACA, TEX261, ENSG00000267751, EPC1, CALM3, MAPKAPK5-AS1, PRKD3, MTCL1, SETBP1-DT, ENSG00000124224, RTF1, ATP8B1, TUBB4A, NOTUM, SORBS1, PCYT2, NDRG3, LINC01126, OSBPL10,
CLBA1, SLC52A2, TRAM2, PAQR3, C2orf92, TBL1XR1, PHF21A, CACNA1H, FBXL20, ENSG00000228043, TPRN, FBLN5, COLGALT1, ENO3, ARHGAP32, JAKMIP1-DT, SHOX2, CYP46A1, AL358473.1, RAB42, TUBA1B, GRM6, CHD9, PDGFA-DT, TMEM132A,
NT5C, DSP-AS1, UBE2J1, CHKB-DT, OST4, CTTNBP2, TFDP1, ANKRD29, ADRM1, GIT1, PCGF5, AC073046.1, GPR157, BAG5, AGTPBP1, CORO1B, NOG, PIK3CA, ENSG00000004866, KCNJ11, ECHDC3, PTPN2, ADAMTSL4, ENSG00000257622, RAB31,
AGRN, CPSF1, ENSG00000280303, TBC1D14, RNF214, TMEM74B, BCL9L, CXCL16, LRP8, ENSG00000246596, SYT7, GPX4, PTH1R, CASD1, AC007405.3, ELOVL7, TRAF5, NOXA1, CDC42BPA, TLE4, MAST1, ANP32B, SLC29A4, BRD3OS, FJX1,
ZYX, SCYL1, ASB13, PKMYT1, GAMT, SPTSSA, XPO6, RASIP1, AIG1, CACHD1, PIK3AP1, TET3, ENSG00000260519, DNAJA4-DT, UBE2I, INTS15, KCTD12, LONRF1, BCL11A, PHC2, ENSG00000279781, RNF103-CHMP3, TOR1B, ROR2, PRKRA,
STUB1-DT, DPP9, MGAT1, DGKE, LOC105372295, CDAN1, AC092117.1, AC004839.2, MARK2, AC003102.1, NFE2L1-DT, NAP1L4, DPP7, ZNF554, SLC7A5P1, FSTL4, CTDSPL, PATZ1, MTA1, GOLGA7B-DT, DENND6B, HLCS-AS1, PRPF40B, ARHGEF12, PINK1,
AC068473.5, CAPN5, RCC2, RHOBTB1, SNX8, FAAP100, STK24, C17orf114, EXOC6, RHBDF2, SP4, ARL16, PMPCA, CLK2, PRRC1, PLXNB2, KMT5A, SIRT1, ZNF646, HK2-DT, RASSF7, AC254629.1, YBX3, RESF1, ENSG00000274934,
HYOU1, WASF3, ESRRA, ZFHX3, FTCDNL1, GATA5, DNAJA1, SLC25A1, ZNF696, ENSG00000225979, RAB20, AUH, PPM1M, ENSG00000236200, CENPT, PCOLCE2, ENSG00000259784, DNAAF5, MTCP1, RNU6-9, MICALL1, ANGPTL6, PCSK7, NIPA1, GLIS3,
PLA2G4E-AS1, ARRDC3-AS1, KRABD3, ADAMTSL3, SLC35D2, TMEM268, PARVB, LOXL4, KDM2A, PLEC, ABCC4, CLCN2, LRRC75B, ARHGAP20, HOXA10, LARP1B, SMDT1, SNHG26, PRR5, TMEM123-DT, SMARCA4, GPI, IMMP2L, FHIP1A-DT, MRAS,
KANK2, DNAJC11, SSBP4, SLC7A1, AACS, CAV2, GATD1-DT, PPP4R1, NALCN, URI1, RBPJ, DRC4, NEDD4, DENND3-AS1, RUBCN, NKAIN1, PDXK, TMCC2, RBKS, ENSG00000270607, AC006449.6, LINC01558, BX255925.1, FANK1, B4GALT2,
CIB2, IQSEC1, BAIAP2-DT, ADAM11, KLC1, BEGAIN, CHMP5, RIMKLB, EXT1, MIER1, PTPRS, BAIAP2L1, TEX22, UBAC1, POLG, CAMKK1, DPYSL2, SERINC2, LFNG, PNPLA7, ACBD4, CCSAP, RNF139-DT, CARMIL2, PBX4,
TMEM129, ENSG00000163602, ENSG00000260475, ST3GAL3, KMT2B, DGAT1, GNB2, ERF, SH2D7, PTBP2, AKT3, AMMECR1, HRK, ANP32A, SNX24, AKT1, NOC4L, ATP6V1E2, TMSB10, ENSG00000279539, HYI, ANKRD13D, TLCD1, STIM1-AS1, KDSR-DT,
LPCAT4, MIF4GD, ENSG00000279212, SAP30L-AS1, SLC15A4, FHIP1A, NEDD4L, LINC02482, PRRC2B, CAPN1, ARHGAP10, GTF3A, MGST3, NQO2, BLTP3A, DTX4, SPATA2L, ATP13A2, CSNK2A2, KCTD11, KIF21A, PHF19, CDK17, ARFGEF1, HES4,
ENSG00000273270, SUSD6, ORAI2, ELOA, YWHAG, NEMP1, SGMS2, TRABD, ZNF395, PAF1, VPS54, SH3RF1, GNB4, HMGB2, EEF1A1, TTC39A, MIDEAS-AS1, STIMATE, PREP, SLC25A39, YWHAZ, EPM2A-DT, CYLD, ENSG00000260927, ZNF524,
PFKL, WNT6, TRAF3IP2-AS1, IFT140, PCBP1-AS1, DAZAP1, SLC4A11, ARMC6, DLX4, INPPL1, EEF1D, ECI2, ENSG00000257135, TPRA1, PPP1R3E, ENSG00000258017, MANEAL, POLR3H, AC073050.1, FAM120A, ANKRD50, PSMD13, ZFTA, USP22, AC117394.2,
KCNK1, HIVEP1, AC005486.1, AK4, EIF3B, NRG4, EIF5, MIR193A, PLXNB3, TRMT1, EHMT1, ENO1, DST, PLEKHA5, MAPK12, TTC9C, MYO5B, LMO7, CTNNA1, ADRA2B, PSMA1, LOC124900275, PDLIM1, FBXW5, GET4,
AC010761.6, ECHS1, CTBP2, RAB3IP-DT, TPRG1L, PLAGL1, PEAK1, AC116036.2, RAB26, WNT7B, FAAP20, SUGP2, PRIMPOL, RNF227, ENSG00000233723, KLHL8, HSPA12A, ENSG00000278922, PYGO2, CFL2, IL17RD, HOXA13, GREB1L-DT, SAP30L, PIGQ,
ATXN2-AS, UHRF1, ANAPC11, AFG3L1P, TCF20, JMJD1C, AP3B2, AC079174.1, MINK1, ROCK2, LYSMD4
